Organism: Homo sapiens
Source: ChEA3 tissue library, urinary
Content: genes co-expressed with the factor in samples of this tissue

Co-expressed genes (300):
RP11-111M22.2, RP11-15G8.1, PDE6A, CLLU1, CRYBB2P1, CFAP107, CYP1A2, DNAJB7, EFCAB5, SPINK9, HELB, MOGAT3, RP5-1000K24.2, HNRNPA1P40, CCDC30, RP11-386I23.1, TOGARAM2, KCTD19, WHAMMP2, OPHN1, KIR3DX1, ZNF660, GVQW1, CTD-2206N4.4, ZNF26,
RP11-169L17.3, ABHD18, C12orf76, C8orf34, ZNF426, PPP5D1P, SERPINA10, RP11-74M13.4, SAG, METTL8, TPH1, NPFFR1, TTC16, GPR82, GLB1L3, OPRM1, PCDHA4, CTCFL, OLA1P3, ZKSCAN3, ASB3, ZNF665, OR7D2, DNTTIP2, AP4S1,
HTN3, ACBD7, TRABD2A, INO80C, MEFV, ZNF835, WDR93, LCN15, USP8, SLC24A4, CEP43, GALR1, HNRNPA1P54, RPLP0P2, ZNF519, NWD1, CCDC122, TCF23, PGM5P2, KLRD1, CYB5R5, ZNF37BP, GYG2P1, AF111168.1, HTRA4,
POU5F1B, SLIRP-OT1, AC017081.1, AC017081.3, ZNF470, RPAP2, KIAA1328, ADAMTSL3, MLANA, RP11-307A17.2, FAM9C, KIN, MIPOL1, TMEM212, CEP126, EYS, KCNA7, KCNB1, ODF2L, KPNA5, RP5-994D16.11, CYP20A1, ZSCAN30, PARP15, RNF115,
ZNF788P, SYCP1, FADS6, RNFT2, SDCCAG8, ZNF568, L2HGDH, PCDHGA8, MYCBPAP, TBC1D8B, SULT1B1, TMEM236, OPRD1, C3orf62, CEACAM22P, HTN1, PRLHR, USP26, GPALPP1, GSG1, OR7E94P, REDIC1, GRAMD4P3, TMPRSS12, KIAA2012,
ASZ1, RP11-455G16.1, PINLYP, POLN, CDKL5, RP1-217P22.2, RP11-484L7.1, SLC35D4, SLFN12L, CIMIP5, LGI1, GNRHR2, ZDHHC15, C2orf81, SLC4A8, FAM9B, CORIN, CSPG4P12, CCDC144CP, NEK5, AC004076.7, PLEKHD1, MAP3K13, RP11-58E21.1, RP11-730A19.5,
PRORY, SLC25A45, PCDHB1, POU5F2, RP1-76C18.1, PDZD7, CHRM5, FAM186A, RP11-484L7.2, ALG11, CSMD3, ZFP14, FAM241A, KCNMB3, FFAR4, LRRC57, ZNF546, C4orf36, LINC02898, ZNF774, KCNE4, GRM7, CFAP92, ASTN2, CLHC1,
CHRNB4, AC009060.1, UQCRHL, NXNL2, SLC26A8, ZCCHC8, ZNF585A, MGAT4C, LRRC74B, SFT2D2, HERC2P8, ZNF225, NIBAN3, WDPCP, RP11-583F2.1, SPATA6L, CEP89, LCLAT1, EFCAB6, NOPCHAP1, ZNF273, SLC27A5, SPC25, PRDM7, RP11-624J6.2,
CTC-543D15.1, NUCLEOLINP1, EPPIN, MAB21L3, GK5, TCTN1, ZNF667, AGBL1, CYP27C1, CICP27, INTU, HERC2P5, RPL29P25, USP33, ZNF200, SCN3B, CYSLTR1, TMC2, NPHP1, ZNF169, SCAI, CFAP221, FFAR1, TCEANC2, LDHAL6CP,
SPATA33, C8orf44, PCDHA9, TMEM182, FBXO48, NOS2P3, CCDC125, TSPAN19, KCNV1, ZNF37A, CCDC144A, GLIPR1L2, CCDC90B, PDZD9, CA5B, CTC-479C5.12, S100PBP, ZNF268, ORC6, C4BPB, CTD-2554C21.2, GRM6, XKR4, AC008565.1, EFHC1,
AC073333.1, OR4A14P, GABRG3, TECRL, STK3, WBP2NL, KIF6, ORC4, ZNF490, STK33, CEP135, OTUD6A, CCDC127, ZNF793, XRCC2, ZNF549, MTHFD2L, ALG9, CRLF3, SNX29P2, CDC20B, CNR2, ATP10B, CHST6, RBM22P2,
ARSG, CTD-2521M24.4, MYT1L, PAAF1, CFAP54, ZC3H11D, RP11-402K9.1, PTPN2, TVP23A, SNIP1, MTRFR, ZNF493, WTIP, PRR3, XPNPEP3, MGAT4EP, FAM221A, KHDC1, EXOG, ZNF843, CFAP69, ZNF562, SGK3, ZBTB8B, SLC4A1AP

Transcription factor: ZC3H8 (zinc finger CCCH-type containing 8)
